ESRRA (estrogen related receptor alpha)
Homo sapiens, ChEA3 tissue library, muscle

Content: genes co-expressed with the factor in samples of this tissue

Co-expressed genes (300):
ECSIT, RILP, CYC1, COQ9, ENDOG, ACADS, SLC25A11, DEXI, UBAC1, ATG4D, SLC25A4, COX10, MACROD1, C19orf47, PLPP7, UQCRC1, AIMP2, PGAM2, CKMT2, RPP25L, LDHD, UQCRFS1, DNAJA3, ACO2, DUSP13B,
PPP1R3F, MRPS18B, NDUFV1, NUDT8, IDH2, MAF1, CHCHD3, ST3GAL3, TOMM40L, NDUFS3, UBL4A, TMEM143, GOT2, NDUFB10, DBNDD2, DVL1, GAMT, FITM1, MCRIP2, NMNAT3, SAMM50, ZNF672, OGDH, SCN1B, COQ10A,
GOT1, BAG1, IMPA2, PRADC1, NDUFS2, PLAAT1, PANK4, HAGH, KEAP1, PERM1, CRAT, MRPS24, SDHB, MRPL38, IPO13, PDK2, TMEM38A, BTBD6, ACADVL, KCNJ11, TCAP, KIF1C, C3orf18, ENO3, PTGES2,
ADSS1, PGP, MTFR1L, EEF1A2, SDHA, CCDC28B, FAM220A, CPTP, NOL3, GPT, DUSP26, DUSP3, TUBA8, DCUN1D2, MAPKAPK3, TACO1, LRRC20, FASTK, MFN2, AKAP1, SHISA4, IDH3B, SLC25A12, FXYD1, UQCC1,
ILRUN, NDRG2, ANK1, RPL3L, TADA2B, ASB12, MIEF2, MRPL34, DHRS7C, MDH2, FUNDC2, DCAF11, LMO1, CLYBL, PDHX, TMEM11, UBE2D4, ZNF76, MAPK12, MB, PEX5, KRT8P12, CUTC, NDUFS8, PHYH,
DUSP29, STBD1, C22orf39, MTLN, ATPAF1, P2RY2, FBP2, MYADML2, PPM1J, RPUSD4, TRPT1, CACNG6, COX6A2, RTN4IP1, LRRC14B, NLRX1, S100A1, ENSA, MYOZ3, KCNJ12, POPDC3, SIRT5, MAP3K10, ANKRD23, HDAC11,
NEURL1, ST6GALNAC2, ARHGEF10L, NDUFB7, KCNA7, PARVB, ANKRD9, CPT1B, MRPL41, CLUH, ASB10, COQ6, CCDC69, SNRNP25, RSAD1, ACYP2, FOXO4, VDAC3, COX5B, CKM, AMIGO1, TMOD4, DUSP28, MYOZ1, MECR,
SRRD, HYAL1, PGM1, STK25, MRPL15, SETD3, MPC1, ARAF, UBE2QL1, EIF2B5, ORAI1, SIRT3, C6orf136, PEBP4, C15orf61, NGRN, HJV, KCNS3, RNF123, RAMP1, SFXN4, GMPR, RNF10, UCKL1, COQ8A,
SUCLG1, MAOB, NECAB3, DMTN, PTP4A3, HSD17B8, SMCO1, PPP1R1A, NIPSNAP2, FXR2, RORC, ATP5F1D, HEXIM2, ZNF784, HADH, COX7A1, CFAP46, USF2, MARCHF2, CHCHD4, TMEM52, PTGES3L, LIN7B, THAP11, PWWP2B,
VPS4A, GUCD1, C11orf71, EPM2A, ACHE, RNF157, SLC25A42, LTAP1, ECI1, COX5A, TMEM201, ALAS1, FAM50B, CHCHD10, DENND4B, BCKDHA, GYG1, KLHL34, YIPF7, PMF1, DGLUCY, STARD10, NDUFB11, IMMT, PYGM,
ALDH5A1, FHL3, SUCLA2, ALKBH7, HADHB, ZNF511, PRKN, GKAP1, ALKBH5, ACAD8, DNASE1L1, FBXW4, ZNF524, ECH1, SH2B2, PREB, COX4I2, HHATL, GPR157, TFEB, ALDH1L1, TCEA3, COQ7, COQ3, PACSIN3,
AKTIP, GSTM4, ASB2, MESP1, NDUFB9, UQCRC2, TCF15, SLC37A4, NIPSNAP3B, DNAJB5, FBXO6, TNNI2, TIMM21, COX8A, CBX7, CHRNA10, SLC25A20, TMEM233, CLIC5, PROB1, LBX1, LSMEM1, SCN4B, ADHFE1, GYS1
